# autosomal dominant nonsyndromic hearing loss 40

Organism: Homo sapiens
Source: GenCC gene-disease validity submissions

Genes (1):
- CRYM (crystallin mu): limited (unknown, Labcorp Genetics (formerly Invitae)) PMID:12471561 PMID:16740909

Identifier: MONDO:0014603
